# Non-Midline Cleft Lip

Organism: Homo sapiens
Source: Harmonizome dataset DisGeNET Gene-Disease Associations
Set type: disease
Association: gene-disease associations curated from genetic association studies
Measurement: genetic association by data aggregation from genome-wide association and other genetic association studies

Clefting of the upper lip affecting the lateral portions of the upper lip rather than the midline/median region. (Human Phenotype Ontology, HP_0100335)

Genes (16):
- NBN (nibrin)
- DMPK (DM1 protein kinase)
- IRF6 (interferon regulatory factor 6)
- DDX59 (DEAD-box helicase 59)
- SF3B4 (splicing factor 3b subunit 4)
- RET (ret proto-oncogene)
- TP63 (tumor protein p63)
- FGFR1 (fibroblast growth factor receptor 1)
- FGF20 (fibroblast growth factor 20)
- TFAP2A (transcription factor AP-2 alpha)
- GREB1L (GREB1 like retinoic acid receptor coactivator)
- PIGN (phosphatidylinositol glycan anchor biosynthesis class N)
- HOXD13 (homeobox D13)
- ITGA8 (integrin subunit alpha 8)
- DHODH (dihydroorotate dehydrogenase (quinone))
- GJA1 (gap junction protein alpha 1)

Link: https://www.disgenet.org/browser/0/1/0/C4021020
